Germ cell, Testis
Homo sapiens, CellMarker 2.0

Cell Ontology: CL:0000586
Papers: Reconstitution of prospermatogonial specification in vitro from human induced pluripotent stem cell. Nature communications 2020 (PMID 33168808) | The Dynamic Transcriptional Cell Atlas of Testis Development during Human Puberty. Cell stem cell 2020 (PMID 31928944) | Widespread transcriptional scanning in the testis modulates gene evolution rates. Cell 2020 (PMID 31978344)
Tissue: Testis
Condition: normal

Marker genes (18):
- YBX2 (Y-box binding protein 2): experiment (PMID 31978344)
- DDX4 (DEAD-box helicase 4): experiment (PMID 31978344, 33168808)
- SOX17 (SRY-box transcription factor 17): experiment (PMID 33168808)
- ACRV1 (acrosomal vesicle protein 1): experiment (PMID 31978344)
- DMRT1 (doublesex and mab-3 related transcription factor 1): experiment (PMID 31978344)
- TNP1 (transition protein 1): experiment (PMID 31978344)
- ACTL7B (actin like 7B): experiment (PMID 31978344)
- TEX101 (testis expressed 101): experiment (PMID 31978344)
- TFAP2C (transcription factor AP-2 gamma): experiment (PMID 33168808)
- NANOG (Nanog homeobox): experiment (PMID 33168808)
- PRM2 (protamine 2): experiment (PMID 31978344)
- SYCP3 (synaptonemal complex protein 3): experiment (PMID 31978344)
- POU5F1 (POU class 5 homeobox 1): experiment (PMID 33168808)
- FGFR3 (fibroblast growth factor receptor 3): experiment (PMID 31928944, 31978344)
- YBX1 (Y-box binding protein 1): experiment (PMID 31978344)
- UTF1 (undifferentiated embryonic cell transcription factor 1): experiment (PMID 31928944)
- H1-9P (H1.9 linker histone, pseudogene): reported as HILS1; experiment (PMID 31978344)
- PRM1 (protamine 1): experiment (PMID 31978344)
